MSH2 (Homo sapiens): relations recorded in MSigDB transcription factor motif sets

MSH2 has its expression controlled by E2F1; E2F4; GATA1; RB1; TFDP1; TFDP2.